# laryngotracheitis

Organism: Homo sapiens
Source: Harmonizome dataset DISEASES Text-mining Gene-Disease Association Evidence Scores
Set type: disease
Association: gene-disease associations from automated text-mining of biomedical literature
Measurement: association by text-mining

An upper respiratory tract disease involving inflammation of both larynx and trachea often caused by viral infection. The infection can close off the windpipe. (Human Disease Ontology, DOID_0050148)

Genes (22):
STAG2 FUCA2 GYPC FUCA1 CWC15 P4HTM DUT CD8A CAV2 CNOT2 GZMA CD8B ACKR1 AOC3 ANGPT1 LAP3 PER2 BTK CAV1 ITGA2 CD79A IL1RN
